Structure: antennal lobe glomerulus VC2
Species: Drosophila melanogaster
Database: Alliance of Genome Resources curated wild-type expression
Description: Ventro-central glomerulus of the adult antennal lobe. It lies ventral to glomerulus VA6, and dorsolateral to glomerulus VA2.
Identifier: FBbt:00003946
Synonyms: antennal glomerulus VC2
Parent terms: is a adult olfactory antennal lobe glomerulus

Genes expressed here (3):
- Or71a (Odorant receptor 71a): (adult stage, in situ reporter) PMID:16139208; (adult stage, in situ reporter) PMID:17220884
- caps (capricious): (pupal stage, immunohistochemistry) PMID:19915565; (pupal stage, in situ reporter) PMID:19915565
- sNPF (short neuropeptide F precursor): (adult stage, immunohistochemistry) PMID:20575072; (adult stage, in situ reporter) PMID:20575072
